Organism: Danio rerio
Source: Gene Ontology annotations
Aspect: molecular function
Evidence codes: IEA electronic annotation

Genes annotated directly (2):
- robo1: enables, IEA
- robo3: enables, IEA

GO term: axon guidance receptor activity
Combining with an extracellular messenger and transmitting the signal from one side of the membrane to the other to results in a change in cellular activity involved in axon guidance.
Identifier: GO:0008046
Synonyms: receptor activity involved in axon guidance
Parent terms: is a transmembrane signaling receptor activity
